Organism: Homo sapiens
Source: Enrichr library ENCODE Histone Modifications 2015 (part 2 of 2)
Set type: genes marked by a histone modification in a cell type, from ChIP-seq
Resource: http://genome.ucsc.edu/ENCODE/downloads.html

Genes, continued:
LOC728175, LOC728643, LOC728716, LOC728978, LOC729041, LOC729080, LOC729177, LOC729911, LOC729966, LOC729970, LOC730755, LOC732275, LOC84856, LOC91149, LORICRIN, LOXHD1, LOXL1, LOXL2, LPA, LPAR3, LPP, LRAT, LRCH2, LRFN5, LRIT1,
LRMDA, LRP2, LRRC26, LRRC30, LRRC37A5P, LRRC3C, LRRC43, LRRC52, LRRC61, LRRC66, LRRC7, LRRC74A, LRRK1, LSP1, LTN1, LUZP4, LVRN, LY6D, LY75, LY75-CD302, LY86, LY9, LYPD5, LYPD6, LYPD6B,
LYPLAL1, LYSMD2, LYSMD3, LYVE1, LYZL2, LYZL4, MAB21L3, MACROH2A2, MAD2L1BP, MAEL, MAF, MAG, MAGEB4, MAGEL2, MAGI1, MAGI3, MAL, MAMDC2, MAP10, MAP2K6, MAP3K9, MAP7D2, MAP7D3, MAPK1, MAPRE2,
MARCHF10, MARCHF4, MARCO, MARK1, MARS1, MAS1, MASP1, MAST4, MATK, MATN2, MATN4, MB21D2, MBD3L1, MBL1P, MC3R, MC5R, MCC, MCF2L, MCF2L-AS1, MCHR1, MCM6, MCMDC2, MCOLN2, MCOLN3, MCRS1,
MCTP1, MDS2, MECOM, MED12L, MED15, MED18, MED19, MED27, MEFV, MEGF10, MEIS3, MEOX1, MESTIT1, MET, METTL17, METTL21C, METTL24, METTL4, MFAP5, MFRP, MFSD2A, MFSD6L, MGAT5B, MGC14436, MGC2889,
MGLL, MGP, MICAL3, MID2, MIER3, MIR1-1HG, MIR105-2, MIR1185-1, MIR1185-2, MIR1193, MIR1197, MIR1205, MIR1207, MIR122, MIR1244-2, MIR1244-3, MIR1253, MIR1260A, MIR1266, MIR1272, MIR1286, MIR129-1, MIR130B, MIR1324, MIR134,
MIR136, MIR138-1, MIR138-2, MIR142, MIR153-2, MIR17, MIR187, MIR18A, MIR1908, MIR1910, MIR1911, MIR1913, MIR196A2, MIR199A2, MIR199B, MIR19A, MIR19B1, MIR200A, MIR205, MIR205HG, MIR208A, MIR208B, MIR20A, MIR2116, MIR216A,
MIR2276, MIR300, MIR301B, MIR3131, MIR3154, MIR3183, MIR3185, MIR323A, MIR346, MIR34B, MIR34C, MIR3529, MIR3591, MIR3612, MIR3616, MIR3621, MIR3622A, MIR3622B, MIR3648-1, MIR3651, MIR3655, MIR365B, MIR3687, MIR369, MIR3690,
MIR3714, MIR371A, MIR371B, MIR372, MIR373, MIR377, MIR378C, MIR3975, MIR410, MIR412, MIR4253, MIR4254, MIR4260, MIR4265, MIR4270, MIR4273, MIR4277, MIR4279, MIR4285, MIR4287, MIR429, MIR4291, MIR4297, MIR4310, MIR4311,
MIR432, MIR4323, MIR4325, MIR4456, MIR4457, MIR4462, MIR4476, MIR4478, MIR4486, MIR4497, MIR4508, MIR4520-1, MIR4520-2, MIR4540, MIR455, MIR4634, MIR4649, MIR4671, MIR4681, MIR4682, MIR4684, MIR4686, MIR4696, MIR4701, MIR4725,
MIR4752, MIR4783, MIR4785, MIR4787, MIR4788, MIR485, MIR492, MIR494, MIR495, MIR504, MIR516B1, MIR517A, MIR517C, MIR518A2, MIR518C, MIR519C, MIR519D, MIR520H, MIR521-2, MIR522, MIR523, MIR524, MIR543, MIR548AN, MIR548O2,
MIR549A, MIR551A, MIR570, MIR575, MIR578, MIR595, MIR596, MIR604, MIR635, MIR646HG, MIR655, MIR656, MIR663A, MIR668, MIR670, MIR7-2, MIR758, MIR767, MIR9-1, MIR9-1HG, MIR9-2, MIR9-2HG, MIR920, MIR92A1, MIR92B,
MIR936, MKRN7P, MLLT10P1, MLN, MLPH, MMP24, MMP28, MMP7, MMP9, MOBP, MOGAT2, MORN5, MOS, MOXD1, MPEG1, MPL, MPP2, MPZL2, MRC2, MRGPRX1, MRPL22, MRPL37, MRPS18C, MRRF, MS4A14,
MS4A15, MSC, MSGN1, MSI1, MSRB3, MST1L, MSX2P1, MT1A, MT1B, MT1DP, MT1E, MT1IP, MT1JP, MT1L, MT1M, MT4, MTARC1, MTARC2, MTIF2, MTLN, MTNR1A, MTNR1B, MTRNR2L10, MTRR, MTUS1,
MTX3, MUC12, MUC17, MUC20, MUC4, MUS81, MVB12B, MX2, MYBL1, MYCL, MYH11, MYH14, MYH16, MYMK, MYO1E, MYO3A, MYO5C, MYO6, MYO7A, MYO7B, MYO9B, MYOC, MYOF, MYOG, MYOM2,
MYOM3, MYOT, MYPOP, MYRIP, MYT1, MYZAP, NAA38, NACA2, NACA4P, NANOG, NAT10, NAT16, NAT8, NAV2, NBAS, NBL1, NBN, NBPF1, NCALD, NCAM1, NCAN, NCCRP1, NCMAP, NCR2, NDC80,
NDNF, NDP, NDUFA2, NDUFA8, NDUFB11, NDUFB9, NDUFS3, NEBL, NECAB1, NECTIN1, NECTIN3, NEDD9, NEK3, NELL1, NEMF, NEO1, NEURL3, NEUROD1, NEUROD2, NEUROD4, NEUROG2, NFASC, NFATC2, NFIX, NHERF2,
NHSL1, NHSL1-AS1, NHSL2, NIBAN1, NID1, NIN, NIPAL4, NKAPD1, NKPD1, NKX2-3, NKX6-1, NKX6-3, NLK, NLRC5, NLRP11, NLRP12, NLRP13, NLRP3, NLRP4, NLRP5, NLRP8, NLRP9, NMBR, NME5, NME8,
NMNAT2, NMS, NODAL, NOG, NOP16, NOS1, NOS1AP, NOS2, NOTCH3, NOTO, NOVA2, NPBWR1, NPBWR2, NPDC1, NPFFR1, NPFFR2, NPHS1, NPHS2, NPNT, NPPB, NPPC, NPR1, NPR3, NPTX1, NPY5R,
NR0B1, NR1H4, NR2E3, NR2F1, NRAD1, NRBF2, NRG2, NRN1, NRP1, NRP2, NSG1, NSUN7, NT5C1A, NTF4, NTM, NTMT1, NTNG2, NTSR2, NUDC, NUDT10, NUP107, NUP188, NUP205, NUP210P1, NUP62,
NWD1, NXF4, NXNL1, NXPH1, NXPH2, NYX, OAS2, OAS3, OASL, OAZ2, OCA2, OCM2, OCSTAMP, ODAD2, ODAPH, OLFM2, OLFML2A, OLFML2B, OLIG3, OMP, OPRD1, OPRK1, OPTC, OR10A7, OR10G3,
OR10G8, OR10H1, OR10H5, OR10P1, OR10V1, OR11L1, OR13J1, OR1F1, OR1F2P, OR1I1, OR1J1, OR1J2, OR1K1, OR1L1, OR1M1, OR1N1, OR1N2, OR1Q1, OR2AE1, OR2AG2, OR2B11, OR2F1, OR2J2, OR2K2, OR2S2,
OR2W1, OR2W5, OR4D10, OR4D5, OR4D6, OR4E2, OR4F13P, OR51E1, OR51F2, OR51G1, OR51G2, OR51L1, OR52B2, OR52E2, OR52E4, OR52E8, OR52H1, OR52J3, OR52L1, OR52N1, OR52N5, OR52R1, OR52W1, OR56A3, OR5A1,
OR5C1, OR6B2, OR6B3, OR6C2, OR6M1, OR6S1, OR6V1, OR7A10, OR7A17, OR7C2, OR7E14P, OR7E2P, OR7E91P, OR7G2, OR7G3, OR8S1, OR9Q1, ORC1, ORC5, ORM2, OSBPL10, OSBPL1A, OSMR, OSR1, OTOF,
OTOP1, OTOP2, OTOS, OTP, OTX2, OTX2-AS1, OVCH1, OXCT1, OXGR1, OXR1, P2RX6P, P2RY4, P4HA3, PABPC3, PADI1, PADI2, PADI3, PADI6, PAGE2, PAGE2B, PAGE3, PAGE4, PAK3, PALD1, PALM2AKAP2,
PAM, PAMR1, PANK3, PAPLN, PAQR5, PARVA, PASD1, PAX1, PAX3, PAX4, PAX5, PAX6-AS1, PAX7, PBX3, PCDH1, PCDH10, PCDH12, PCDHB19P, PCDHB3, PCDHB6, PCDHB8, PCDHGA10, PCDHGA11, PCDHGA12, PCDHGA2,
PCDHGA5, PCDHGA6, PCDHGA7, PCDHGA9, PCDHGB3, PCDHGB8P, PCDHGC4, PCNX2, PCOLCE2, PCP4L1, PCSK2, PCSK5, PCSK9, PCYT1B, PDAP1, PDCD1LG2, PDCD6IP, PDE1B, PDE1C, PDE4B, PDE4DIP, PDE6B, PDE9A, PDILT, PDK1,
PDK4, PDLIM2, PDLIM3, PDYN, PDZD2, PEBP4, PELO, PENK, PERM1, PERP, PEX11A, PEX26, PEX6, PFKFB1, PFN2, PGAP1, PGBDF, PGBP, PGCKA1, PGLYRP3, PGM1, PGPEP1L, PHACTR2, PHACTR3, PHEX,
PHF19, PHOX2B, PHRF1, PHYHIP, PI16, PIANP, PIEZO2, PIH1D2, PIK3CD, PIK3R5, PIK3R6, PIPOX, PIRT, PITPNM3, PKD1L1, PKD1L2, PKD2, PKD2L1, PKP1, PLA2G12B, PLA2G1B, PLA2G2D, PLA2G2E, PLA2G2F, PLA2G4D,
PLA2G4E, PLA2G5, PLA2G7, PLA2R1, PLAC9, PLAGL1, PLAGL2, PLAU, PLB1, PLCD4, PLCE1, PLCG2, PLCL2, PLEKHA7, PLEKHB1, PLEKHD1, PLEKHG3, PLEKHG7, PLG, PLIN1, PLK5, PLLP, PLOD2, PLPBP, PLPP1,
PLPP3, PLPPR4, PLS3, PLXDC2, PLXNA2, PM20D1, PM20D2, PMEPA1, PMP22, PNMA8B, PNPLA5, POC1B, POC1B-GALNT4, PODXL, PODXL2, POFUT1, POFUT4, POLR1H, POLR2J3, POM121L8P, POMC, PON1, PON3, POPDC1, POPDC1-AS1,
POU2AF1, POU2F2, POU6F2, PP12613, PP14571, PPCS, PPIC, PPID, PPIL2, PPL, PPM1F, PPM1L, PPP1R15B, PPP1R1A, PPP1R36, PPP3R2, PPWD1, PPY2P, PRAC1, PRADC1, PRAG1, PRDM14, PRDM2, PRDM6, PRECSIT,
PRELP, PREX2, PRICKLE1, PRIMA1, PRKAA2, PRKAG2, PRKAG3, PRKCE, PRKCG, PRKD1, PRKG1, PRLHR, PRM1, PRM2, PRM3, PRMT5, PRNT, PRODH, PRODH2, PROK1, PROKR1, PROM1, PROP1, PROX1, PRPF38A,
PRPF6, PRPS1L1, PRR15, PRR18, PRR5L, PRRG4, PRSS1, PRSS22, PRSS23, PRSS3, PRSS41, PRSS42P, PRSS45P, PRSS46P, PRSS48, PRTG, PRUNE2, PRXL2A, PSMA8, PSMB1, PSMD5, PSTPIP1, PTCHD3, PTDSS1, PTGDR,
PTGDR2, PTGER2, PTGER4, PTGES, PTH2R, PTHLH, PTPN13, PTPN3, PTPRJ, PTPRN, PTPRR, PTPRU, PTTG2, PTX3, PVALEF, PXDC1, PXYLP1, PYGO1, QRFPR, RAB17, RAB18, RAB40A, RAB41, RAB42, RAB6C,
RAB6D, RAB9B, RACGAP1, RAD1, RAD51C, RAET1E, RAET1G, RAET1L, RALGPS2, RAMP1, RAMP3, RAP1GAP2, RAPGEF4, RARB, RARG, RASGRP1, RASL10B, RASL12, RASSF6, RASSF8, RAVER1, RAX, RBFOX1, RBM10, RBM18,
RBM23, RBM24, RBM4, RBM46, RBM47, RBMS1, RBP1, RBP4, RBP7, RBPMS2, RCAN1, RCAN2, RCSD1, RDH16, REC114, REEP1, REN, REP15, REST, RETN, RETREG1, RFPL1S, RFPL2, RFPL3S, RFTN1,
RFTN2, RFX6, RGL1, RGL3, RGS16, RGS2, RGS22, RGS7BP, RGS8, RHBDL2, RHBDL3, RHCG, RHEX, RHOBTB1, RHOBTB3, RHOT2, RIC3, RIIAD1, RIMKLA, RIN3, RIPPLY2, RNASE2, RNASE2CP, RNASE3, RNF113B,
RNF138P1, RNF144B, RNF150, RNF152, RNF168, RNF17, RNF175, RNF180, RNF183, RNF220, RNF222, RNF223, RNF39, RNFT2, RNU5D-1, RNU5E-1, ROCK1P1, ROPN1L, ROR1, RPL10A, RPL13A, RPL13AP3, RPL13AP5, RPL29P2, RPL34,
RPL8, RPRML, RPS21, RPS26P11, RPS3A, RPS6KA2, RPSAP52, RPTN, RRAS2, RS1, RSPH1, RTKN2, RTL1, RTL4, RTN1, RTP1, RTP2, RTP4, RTP5, RUBCNL, RUFY4, RXRG, RYR2, RYR3, S100A10,
S100A7, S100A8, S100A9, S100P, S1PR1, SAA2, SAA2-SAA4, SACK1C, SACS, SAG, SAMD11, SAMD15, SAMD5, SARDH, SASH1, SASH3, SAXO4, SBSN, SCARA3, SCARA5, SCD5, SCGB1B2P, SCGB1C1, SCGB1D1, SCGB1D2,
SCGB1D4, SCGB2A1, SCGB2A2, SCGB2B2, SCGB2B3P, SCIMP, SCML1, SCML4, SCN11A, SCN4A, SCNN1B, SCTR, SCUBE2, SCUBE3, SDF2L1, SEC14L3, SEC14L5, SELE, SELENOV, SEMA5B, SEPTIN3, SEPTIN4, SERINC3, SERPINA9, SERPINB5,
SERPINE3, SERPINF2, SERTAD4-AS1, SETD5, SEZ6, SEZ6L, SEZ6L2, SFRP1, SFRP2, SFRP4, SFTA3, SFTPA1, SFTPA2, SFTPC, SGCB, SGIP1, SGK3, SGMS2, SGPP2, SH2B2, SH2D4A, SH2D4B, SH2D7, SH3PXD2B, SH3RF1,
SH3RF2, SHANK1, SHC4, SHCBP1L, SHD, SHE, SHH, SHISA2, SHISA4, SHISA7, SHISAL2B, SHROOM4, SIGLEC11, SIGLEC14, SIGLEC5, SIGLEC7, SIM2, SIRPB2, SIX2, SLA2, SLAMF9, SLC10A3, SLC13A2, SLC15A1, SLC16A10,
SLC16A12, SLC16A14, SLC16A2, SLC16A8, SLC16A9, SLC17A8, SLC1A2, SLC1A6, SLC22A12, SLC22A15, SLC22A2, SLC22A6, SLC22A8, SLC24A4, SLC25A18, SLC25A26, SLC25A3, SLC25A3P1, SLC25A48, SLC25A52, SLC26A9, SLC27A6, SLC2A10, SLC2A5, SLC2A6,
SLC2A7, SLC30A3, SLC34A1, SLC34A2, SLC35E3, SLC36A3, SLC38A3, SLC38A4, SLC38A8, SLC39A2, SLC39A3, SLC3A1, SLC41A3, SLC45A1, SLC45A2, SLC46A2, SLC47A2, SLC4A8, SLC5A7, SLC5A8, SLC60A1, SLC6A1, SLC6A12, SLC6A17, SLC6A18,
SLC6A2, SLC6A20, SLC6A4, SLC6A7, SLC7A2, SLC7A3, SLC9A1, SLC9A7, SLCO5A1, SLFN11, SLFN12L, SLFN13, SLFN5, SLIT1, SLITRK3, SLN, SMAD1, SMAD9, SMAGP, SMARCD3, SMCO2, SMIM10L2A, SMIM43, SMOC1, SMPDL3A,
SMPDL3B, SNAI2, SNAP91, SNAPC3, SNCB, SNHG10, SNHG28, SNHG29, SNHG32, SNORA17A, SNORA17B, SNORA84, SNORD113-9, SNORD28, SNORD29, SNORD30, SNORD31, SNORD32B, SNORD44, SNORD48, SNORD49A, SNORD49B, SNORD4B, SNORD75, SNORD76,
SNORD77, SNORD78, SNORD79, SNORD80, SNRNP200, SNRPD2P2, SNX16, SNX2, SNX29P1, SNX30, SNX31, SNX32, SOCS4, SOD3, SORBS2, SORCS1, SORL1, SORT1, SOX21, SOX4, SP9, SPACA1, SPAG5, SPAG5-AS1, SPARC,
SPATA18, SPATA22, SPATA3, SPATA31F1, SPATA31J1, SPATS1, SPDYE4, SPIC, SPINK8, SPINT4, SPNS2, SPNS3, SPO11, SPPL2C, SPRR1A, SPSB1, SPTBN5, SPTSSB, SPZ1, SQOR, SRD5A1P1, SRD5A2, SRGAP1, SRGAP3, SRPX,
SSB, SSPN, SST, SSUH2, ST18, ST3GAL6, ST6GALNAC1, STAB2, STAMBPL1, STEAP2, STEAP4, STK31, STK33, STK39, STMND1, STOML1, STOX2, STRA6, STRIP2, STS, STUM, STX11, STX1B, STXBP6, STYXL2,
SULF2, SULT1C2, SULT2B1, SULT6B1, SUPT20HL1, SUPT20HL2, SUPV3L1, SUSD4, SV2C, SVEP1, SVOPL, SWI5, SYBU, SYCP1, SYDE1, SYN1, SYN2, SYNDIG1L, SYNE2, SYNE3, SYNPO2, SYPL2, SYT14L, SYT7, SYT9,
SYTL2, SYTL3, SYTL4, TAAR6, TAAR8, TAC1, TACC1, TACR1, TAF10, TAF12, TAF3, TAFA3, TAFA4, TAGAP, TANGO2, TAS2R41, TAS2R42, TASL, TAT, TATDN1, TATDN2, TBATA, TBC1D1, TBC1D16, TBC1D3,
TBC1D30, TBC1D3F, TBC1D3P5, TBC1D8B, TBC1D9, TBCK, TBP, TBPL2, TBX20, TBX21, TBX4, TBXT, TCEAL3, TCEAL4, TCEAL5, TCF21, TCF23, TCIM, TCL1A, TCP10L, TCP11, TCTN2, TDRD10, TEKT1, TEKT3,
TEKT4, TEKT5, TEX13B, TEX14, TEX26, TEX29, TEX36, TEX44, TFAMP1, TFAP2A, TFAP2C, TFAP2E, TFF1, TFF2, TFF3, TFPI2, TG, TGFA, TGFB2, TGM3, TGM5, THAP2, THBS2, THBS4, TIAM2,
TIFAB, TIMP3, TINAGL1, TLCD5, TLL1, TLL2, TLR2, TLX1, TLX1NB, TM4SF1, TM4SF18, TM4SF5, TMA7, TMC2, TMC3, TMCC2, TMED11P, TMED8, TMEFF2, TMEM114, TMEM119, TMEM121B, TMEM125, TMEM128, TMEM132E,
TMEM150C, TMEM154, TMEM163, TMEM170B, TMEM174, TMEM181, TMEM185A, TMEM191A, TMEM202, TMEM204, TMEM209, TMEM213, TMEM214, TMEM215, TMEM242, TMEM248, TMEM252, TMEM26, TMEM270, TMEM272, TMEM44, TMEM51, TMEM51-AS1, TMEM52B, TMEM54,
TMEM59L, TMEM61, TMEM63C, TMEM71, TMEM9, TMOD2, TMPRSS13, TMPRSS3, TMPRSS4, TMPRSS6, TMSB15B, TMX2, TMX2-CTNND1, TNFRSF10B, TNFRSF10C, TNFRSF11A, TNFRSF13B, TNFRSF9, TNFSF15, TNFSF4, TNFSF8, TNN, TNNC2, TNNT3, TNR,
TOP3B, TOR1A, TOR2A, TP53AIP1, TPD52, TPMT, TPRG1L, TRABD2A, TRAF3IP3, TRAPPC3L, TRAPPC8, TREM1, TREM2, TREML4, TRIAP1, TRIM14, TRIM2, TRIM36, TRIM42, TRIM50, TRIM60, TRIP13, TRNAU1AP, TRO, TRPM1,
TRPM2, TRPM3, TRPM6, TRPV4, TRPV6, TRUB2, TSC22D3, TSHR, TSHZ2, TSLP, TSPAN16, TSPAN2, TSPAN33, TSPAN8, TSPEAR, TSSK1B, TTBK2, TTC22, TTC29, TTC39A, TTC9, TTC9B, TTL, TTLL10, TTLL2,
TTLL6, TTLL9, TTPA, TUBA3C, TUBA4A, TUBB2B, TULP1, TWIST2, TXLNB, TYK2, UBA52, UBASH3B, UBE2E2, UBE2Q2, UBE2QL1, UBE2U, UBQLNL, UCHL5, UCMA, UCN3, UCP1, UGT1A1, UGT1A4, UGT1A5, UGT1A6,
UGT1A7, UGT1A9, UGT3A2, UMODL1-AS1, UNC45B, UNC5B, UNC5C, UNCX, URAD, URI1, USP17L2, USP18, USP27X, UST, UTP6, VASH2, VAT1L, VAX1, VCAN, VGLL2, VGLL4, VHLL, VIPR1, VLDLR, VNN1,
VPREB1, VPS37B, VSIG10, VSIG8, VSIR, VSNL1, VSTM1, VSX2, VTCN1, VWA3A, VWA3B, WARS1, WDHD1, WDR33, WDR76, WDR93, WFDC1, WFDC12, WFDC13, WFDC2, WFDC5, WFDC8, WFIKKN2, WIF1, WLS,
WNT2, WNT4, WNT7A, WNT8A, WNT9A, WRN, XAF1, XAGE3, XAGE5, XG, XGY2, XKR5, XKRX, YAP1, YDJC, YIPF1, ZACN, ZBED3, ZBP1, ZBTB16, ZBTB47, ZBTB5, ZBTB7C, ZBTB8A, ZBTB8B,
ZC3H10, ZC3H12A, ZC3H12C, ZC3H12D, ZCCHC12, ZCCHC13, ZCCHC18, ZCCHC7, ZDBF2, ZDHHC11, ZDHHC2, ZDHHC21, ZDHHC22, ZDHHC23, ZFHX3, ZFP3, ZFP37, ZFR2, ZFYVE19, ZG16, ZG16B, ZHX2, ZKSCAN7, ZMAT4, ZMYND11,
ZMYND12, ZMYND15, ZNF157, ZNF177, ZNF185, ZNF2, ZNF274, ZNF287, ZNF295-AS1, ZNF302, ZNF32-AS3, ZNF365, ZNF385B, ZNF469, ZNF503-AS1, ZNF536, ZNF583, ZNF613, ZNF619, ZNF648, ZNF660, ZNF663P, ZNF704, ZNF709, ZNF718,
ZNF80, ZNF804B, ZNF827, ZNF831, ZNF853, ZNF860, ZNF890P, ZNRF4, ZPBP, ZPBP2, ZSCAN10, ZSCAN21, ZSCAN22, ZSCAN4, ZSCAN5A, ZSWIM2, ZSWIM5

Gene list: H3K27me3 K562 hg19
